Organism: Homo sapiens
Source: ChEA3 tissue library, other lower GI
Content: genes co-expressed with the factor in samples of this tissue

Co-expressed genes (300):
ZC3H11A ZNF12 PDS5A SOS1 LRP6 LATS1 SP3 ZFP62 NCBP1 RBM12 UBE3A DYRK1A ZZZ3 CAND1 SMAD4 MATR3 STAG1 TRAPPC11 ZFYVE9 RASA1 MED13 BRWD3 SNX13 CSDE1 CUL3
TENT2 XPO4 MAP2K4 NHLRC2 MIB1 ZNF227 RYK ZSCAN26 ZMYM2 UBE4A ATF2 MED23 TOPBP1 ZNF644 MEX3C AQR TOP2B ATF7IP MAP3K7 VPS54 TPP2 ZNF638 NUP133 UBTD2 HECTD1
MON2 EPC2 PJA2 PPP6R3 ICE1 BTBD1 MARCHF7 ATE1 BRAF SF3B1 MSH6 DIS3 RAPGEF2 INPP5F RABEP1 RAB3GAP2 EIF4B EIF4G2 NUP160 UBR3 OPA1 MKLN1 RHOT1 FBXL4 TRAPPC8
BIVM-ERCC5 UBR1 HNRNPLL TNKS ZBTB44 AKAP11 ADNP ZNF518B RLIM POLR2B DLG1 SMARCA5 PIK3R4 DOP1A RELCH ARID2 CEP120 ZNF17 FAN1 ZMYND11 FBXO3 CAPN7 HCFC2 KIDINS220 YTHDC2
ZBTB5 PCNX4 FOXJ3 CLOCK PGM3 LTN1 SLC35A5 RANBP2 SCFD1 SCAF8 ACAP2 LEMD3 ZBTB11 ZNF207 SEC24B QSER1 PPIP5K2 SP1 NCKAP1 ATP7A RNF38 GPAM SPRED1 FBXO38 HACE1
SMCHD1 RLF TNKS2 SMARCAD1 WDR48 TASOR2 SMAD5 DCLRE1A ZNF627 ATG2B PUM2 SPAG9 RBM27 DMTF1 CPSF6 COG3 BRWD1 RNF169 UHRF2 PTAR1 KLHL9 CUL2 FBXO30 CHD1 ZNF441
ARHGAP12 ZMYM4 PCF11 SCYL2 MINDY3 PLRG1 ZNF594 ARFGEF1 INTS6L PPM1A MARCHF6 DICER1 ZFX RFX7 MAP4K3 ZNF81 WAC RPRD1A MAPK8 TBC1D9 RNF138 DMXL1 IPO8 TMEM106B MRPS30
WDR11 RP11-536C10.3 RARS2 DHX15 TASOR MCMBP DZIP3 CDC23 PAXBP1 CLASP2 AFF4 ZNF780B ARL5A NUP58 G3BP1 ZNF484 PLEKHA8 DARS2 OSBPL9 GPSM2 HECTD2 POGK ZNF75D CDK13 FRS2
RC3H1 TRIM33 ZBTB41 DENND4C FEM1B TBL1XR1 FHIP2A CHML LNPEP CLTC RPS6KC1 TRIP12 LIN54 KLHL15 MBTD1 ZFP28 PRKD3 ZNF148 USP34 PAIP1 ZNF782 STAG2 HBP1 ZYG11B ZNF510
KLHL11 DHX9 SOS2 TMEM168 SKIC3 GUF1 NPEPPS AGPS ANKRD50 IPO11 DDX17 CEP192 BLTP1 RCBTB2 STRN ZFR USP24 SNX14 WDR36 SENP6 RGPD6 OGT PDE8A ERBIN USP33
XPO1 NUP205 ALG10B PPM1D ZNF354C CASD1 PIK3C2A PIK3C3 ZNF33A RBM26 ZNF776 BMPR1A ITGB1 WWP1 PPP3CB HAUS6 RC3H2 USP37 RALGAPB ASH1L ZFP1 NEDD1 MFN1 MIA3 NCOA2
ZNF254 CACHD1 GPBP1 TOGARAM1 BICRAL PTPN4 TET2 NF1 MSL2 FUBP1 DNAJC13 RAB22A SLC71A1 RBM12B POLR1B HS2ST1 UBR5 SAMTOR BLTP3B PGAP1 COG6 RICTOR SEPTIN2 SETD2 ZNF736

Transcription factor: ZNF45 (zinc finger protein 45)
